# Cebpa (CCAAT/enhancer binding protein alpha)

Organism: Mus musculus
Source: ChIP-Atlas target genes
Method: ChIP-seq peaks within 1 kb of the transcription start site, averaged over public experiments; at most 1,000 genes are listed

Genes ranked by mean peak score (1000):
Rad23b, Cotl1, Rbm39, Nfe2, Prmt3, Hnrnph1, Galnt9, Ssu72, Rpia, Man1b1, Mideas, Stk25, Mpc2, Dcaf6, Atp1a3, Ikzf5, Acadsb, Aacs, Pcf11, Cep295, Abhd11, Herpud1, Il6ra, Ppm1f, Srsf2,
Mfsd11, Tomm6, Rnf149, Chac1, Nup35, Hjurp, A730008H23Rik, Lztfl1, Ndrg1, Atp6v1f, Eif4a1, Ier2, Zbtb44, Iars1, Hal, Tank, Pdap1, Bud31, Prkag2, Smad6, Ccdc77, H2aj, Sf3b2, Spty2d1, Knl1,
Mocos, Slc45a4, Arhgap24, Pdss1, Mia2, Gtf2f1, Bms1, Neil1, Psmb3, Csde1, Taco1, Hmbs, Kifc5b, Etf1, Ogfod1, Nudt21, Pex16, Hmox1, Dars2, Tnfaip6, Pycr1, Mis18bp1, Uvssa, Tbrg1, Eid2b,
Hmgxb3, Klhl33, Hipk3, Slc38a7, Map3k8, Qtrt2, Ccdc191, Slc1a4, Zzef1, Cyb5d2, Cnpy3, Sars1, AI987944, Abcf2, Dedd2, Klhl24, Kifc1, Angptl8, Atp7b, Alg11, Stk40, Spry4, Nnt, Mcm3, Rasgrp2,
Sec23ip, Leng9, Morf4l2, Fdxr, Cox19, Ilf2, E4f1, Hp, Abcc5, Slc20a1, Dclre1c, Fip1l1, Tcta, Rhoa, Gbp2, Acss2, Pafah2, Smarca2, Csnk1g2, Nsun4, Got1, Ccdc97, Abraxas1, Amz2, Dpp9,
Mgst1, Trib1, Cutc, Cox15, Psen1, Bacc1, Samhd1, Coq5, Dhrs7, Isg20, Ap5s1, Atf4, Prune1, Mindy1, Orm1, Usp2, Ppia, Tmco6, Miip, Fv1, Sephs2, Hnrnpf, Dhx33, Slc35e3, Echs1,
Mnt, Oxsm, Rpl10a, Mapk14, Xrcc6, Desi1, H2ac19, H2ac18, Syncrip, H4c14, Cast, Dynlt2a2, Dynlt2a3, Commd1, Ltbr, Apoc1, Zrsr2-ps1, Npr1, Uqcrfs1, Slc33a1, Mthfd1l, Tcte3, Apba3, Dnpep, Prepl,
Camkmt, Trak1, Mocs1, Meis1, Serpini1, Pdcd10, Pnp, Dtnbp1, Atg16l1, Sarnp, Ormdl2, Cers2, Chd1, Psmb2, Aars1, Ttc9c, Hnrnpul2, Ermardl2, Hmgn2, Zfp750, Adcy10, Naxd, Trib3, Ppp1r15b, Ermardl1,
Fut7, Ermard, Atf3, Atxn2l, Plscr4, Cndp2, Tecpr1, Tex261, Trappc1, Cntrob, Arl14ep, Il1rn, Per1, Ptcd1, Cpsf4, Wdr90, Cerkl, Tdrd3, Gcc1, Cars1, Ttc21b, Pole3, 4933430I17Rik, Dhrs9, 2010003K11Rik,
Acaa1a, Timm8b, Sdhd, Pitpnb, Hsd17b7, Prr13, Ccng2, Tal1, Nat9, Pabpc1, Dram1, Spi1, Yars1, S100pbp, Trf, Top1, Mllt11, Cdc42se1, Prkx, Ddit3, Dido1, Enc1, Ffar4, Tuba1c, Nfkbiz,
Ndufs7, Baz1b, Spen, Irf2, Gpr153, Ccnl1, Letm2, H3c7, H2bc9, Myd88, Arhgef1, AI429214, Bmf, Cyb5r4, Hnrnpa2b1, Cbx3, Dlx1, Ahi1, Smg8, Jmjd8, Ogt, Tent5a, Lrrc61, Ppp2r5a, Nars1,
Txndc12, Btf3l4, Ruvbl2, Gys1, Ptgs2, Them4, Iah1, Ecpas, Hsd11b1, Canx, Coasy, Tnfrsf1a, Fam168a, Ccp110, Zfp672, Sh3bp5l, Tchhl1, Napepld, Usp36, Tedc2, Ybx3, Gm4925, Arl1, Mmp19, Frrs1,
Ubr4, Prkag1, Gstp3, Ube2m, Nmt1, Rc3h2, Mthfr, Clcn6, Dnajb9, Smc4, Ift80, Tfpt, Prpf31, Atrnl1, Fes, Vrk1, Rffl, Pafah1b2, Abcb1b, Ftsj1, Mars1, Cyp24a1, Fbxo32, Ccdc47, Cyp51,
Maff, Nin, Ift56, Suco, Pfdn4, Rab5if, Eif1, Yipf2, Timm29, Arid5a, Ids, Tti2, Cyp27a1, Man2c1, Cd320, Pex10, Fnbp4, Fbp2, Hspa14, Cdnf, Clec12a, Ddx42, C3, Becn1, Kifbp,
Fancl, Phaf1, Trim56, Gng7, Gins1, Vps26a, Lcn2, Shmt2, Pbld2, Hnrnph3, Gm9222, Ccdc180, D16Ertd472e, Lrrc73, Hbs1l, Tnk2, Gid8, Ctbs, Plk3, Cd2bp2, Camp, Dus3l, Atp6v0a1, Nr1h3, Fitm2,
Brd4, Rab7, Lgals3, Alg1, Zfp1, Zfand4, Tssk6, Ndufa13, Gpat3, Xrcc5, Tbc1d13, Atp13a3, Lrmda, Tmem87b, Lmo4, Gns, Plekhg2, Sh2b2, Phip, Ehd1, Zfand2b, Gosr1, Atg10, Wfdc21, Mark2,
Wdr7, Tmem33, Tpcn1, Drc10, Dhrs7b, Fosb, Tecr, Nfkbil1, Atp6v1g2, Spns1, Cry2, Eif2s2, Xdh, Dcaf11, Recql4, Lrrc14, Spop, Smarcad1, Faf1, Klhdc10, Zkscan6, Prss21, Ociad1, Mxd1, Asgr2,
Cyth1, Neurl4, 2810408A11Rik, Tsnaxip1, Ranbp10, Kat7, Eif4ebp1, Ggact, Clcn3, Eola1, Ifitm2, Ggnbp2, Dpagt1, Fgd3, Dlx4, Tmem154, Rab44, Gtpbp4, Gars1, Pi16, 2610008E11Rik, Nat10, Dck, Degs1, Sphk2,
Rpl18, Gcdh, Aktip, Etfrf1, Dnai7, Slc17a4, Apc, Xrcc1, Fyco1, Nfil3, Spred1, Slc35e1, Kxd1, Dynlt2b, Zfp740, Tmem135, Rbm4, Ctsl, Cyp4f18, Bcl6, Epb41, Steap4, Rnase10, Miso1, Rexo1,
Slc38a2, N4bp2l1, Vnn3, E2f2, Cryzl1, Josd1, Xtbd1, Tm9sf4, 2010315B03Rik, Ifngr2, Tmcc3, Ccni, Nfkbia, Gsk3a, Irak3, Tmed2, Zbtb12, Rangap1, Idh1, Hspa4, Brap, Acad10, Lcp1, Lrrc63, Stat3,
Tmem192, Rnf166, Ctu2, Zfp696, Paqr7, Ebag9, Sbf2, Snx27, Atf6, Plekhh3, Lnpep, Echdc3, Tnfsf14, Wdr5, Litaf, Fam111a, Tbc1d15, Lims1, Prmt5, Slc25a25, Ttc39a, Psme1, Sil1, Mmp8, Stat1,
Pcdhgb5, H6pd, Nupr1, Pgm1, C5ar2, Jade1, S100a8, Tgif1, Bltp3a, Zfyve26, Rad51b, Bcr, Dus1l, Thoc6, Hcfc1r1, Mon1b, Kng2, Junb, Mdn1, Hnrnpa3, Atf1, Acat2, Patl1, Slc15a3, Hcar2,
Nrdc, Kcnb1, Erc1, Uap1, Rab40c, Gsr, Ccdc22, Maob, Armc5, Pnkp, Lats2, Atl3, Cdc40, Wasf1, Msl1, Slc7a11, Nqo2, Tfdp1, Sorbs1, Il3ra, Eri3, Evi5l, Zbed3, Dmac1, Ptprk,
Cd47, Abcd3, Pkmyt1, Gmeb2, Septin2, Hdlbp, Ero1a, Hexim1, Tmbim1, Mctp1, Abcc3, Inpp5k, Cks2, Fam110a, Ssr3, Rab30, Cstf2t, Ccny, Tbce, Ormdl3, Mcemp1, Phpt1, Kcnab1, Ccdc170, Tcp11l2,
Nab2, Esyt2, Orai2, Acp2, Prxl2c, Polr2m, Zmat5, Uqcr10, Retreg1, Uqcrq, Vamp8, Sirpa, Itpr3, Csnk1d, Serpinf1, Cacul1, Hdac1, Pde1a, Rheb, Clp1, Sema4c, Stx6, Ranbp2, Fis1, Casc3,
Hnrnpl, Card9, Samd8, Tor1aip2, Tor1aip1, Os9, Nlrp12, Gm527, Slbp, Tert, Rab1a, Flt1, Tgm1, Esrra, Nfe2l1, Zfp1007, Mea1, Klhdc3, Arid4a, Chek1, Cox6a1, Dtx4, Akap13, Sumo1, Rab5b,
Rab43, Selenop, Rnase4, Ang, Dnmt3l, Dgat2, Ptprf, Ugt1a6b, Cnot8, Ugt1a6a, Soat2, Naa35, Zfp212, Arl11, Ing1, Ddb2, Acot1, Mrfap1, Ssna1, Anapc2, Ppp1r11, Mgmt, Tpd52l2, Hbp1, Hdac5,
Bhlhe40, Acsl1, Nfx1, Arsg, Zfp628, Mob3a, Izumo4, B9d2, Gaa, Arl15, Smim10l1, Coq9, Ciapin1, Elmo2, Spryd4, Angpt1, Glipr1, Slc44a3, Tmem53, Armh1, Sec16a, Gtf2h2, Smarcb1, Sacm1l, Gstt1,
Kng1, Anp32b, B3galt6, Rpl3, Mon1a, Cebpb, Rpe, Ccdc62, Mroh1, Oxnad1, Dph3, Trem2, Nyx, Golph3l, Rpl9, Lias, Thap2, Clint1, Ddx5, Jagn1, Ttll13, Dock2, Dhps, Faim, Ccnd3,
Slc3a2, Opa3, Acad9, Ciart, Mal2, Septin8, Ankrd9, Fcor, Cebpa, Csf2rb, Polr3e, Pla2g12a, Gpld1, Vkorc1l1, Slc31a1, Fkbp15, Fem1c, Itga1, Slc16a14, H4c8, Thsd1, Aldh8a1, Tpmt, Kdm1b, Dbp,
Atf7, Rabgef1, Mettl23, Kiz, Mbd6, Dse, Eif4g1, Shq1, Tnfrsf1b, Naa25, Cdk2ap2, Pi4k2a, Foxs1, Zfp207, Tmem258, Fen1, Prr3, Agap1, Aldh3a2, Zcchc2, Msh5, Tpk1, Gm20346, Dstn, Otulin,
Mtr, E2f8, Vps4b, Mob4, Phc3, Aig1, Tmem150b, Stard5, Rnf125, Slc35a5, Atg3, Tlcd3b, Rasal2, Pld4, Zup1, Wnt9b, Klhl12, Marveld1, Prdx6, Ythdc2, Il4ra, Pyroxd2, Akap8, Zfp35, Tarm1,
Tcf3, Ugdh, Llgl2, 2010109A12Rik, Flot1, Flvcr2, Tpr, Odr4, Scrib, Arhgap26, Ppp2r5c, Slain2, Gramd1b, Spin1, Ctse, H2az2, Cd1d1, Dhrs3, Uqcc1, Rps24, Pcgf1, Cebpg, Ugp2, Tfec, Akt1s1,
Mfn2, Tcirg1, Psme3, Agfg2, Fam234a, Ikzf1, Mettl6, Eaf1, Tbc1d17, Fam53b, Niban2, Wdr41, Slc2a9, Odf2, Cln5, Tacc2, Pus3, Ddx25, Orm2, Krt23, Fem1a, Gabbr1, Adcy7, Vcl, Rab7b,
Tcf25, Agpat2, Ubr3, Tnfsf13b, Akap7, Pank1, Slc25a30, Erlin2, Ccm2, Sh3glb1, P2ry14, Pik3cb, Bloc1s4, Dtymk, Csf3r, Amy1, Mthfd2, Gnpnat1, Pgk1, Lonrf1, Zbtb10, Gpr146, Tube1, Fam229b, Clpb,
Tpst2, Nherf1, Aldh18a1, Rad21, Tada1, Cldn12, Ccdc85b, Tars1, Gnl1, Gas7, Adgre1, Sdf4, Tnfaip8, Gm20939, Nisch, Cdk19, M6pr, AW549877, Ptpre, Slpi, Gin1, Sfxn5, Gnl3l, Trim12a, Smad7,
Ccnh, Oplah, Irf2bp1, BC049762, Slk, Clec2d, Syne2, Exosc9, Pram1, Abhd3, Sel1l, Fam174c, Cdkn1b, Pef1, Commd4, Malt1, Tbp, Mtus1, Pnpla8, Ist1, Aspscr1, Fcer1g, Dnajb4, Bcl10, Mims1,
Plin4, Zfp707, Fubp1, Armc1, Zc3h14, Hmgb2, C130074G19Rik, Rnmt, Trim39, Agpat5, Txndc5, Arid3a, Dap3, Lman2, Rpl41, Gbp7, 9430038I01Rik, Ttc41, Inpp4a, Slc17a8, Camkk2, Ldhb, Nagk, Foxp1, Naa38,
Cyb5d1, Il1r1, Tnfaip3, Pdik1l, Cfap43, Tmed4, Rbfox2, Fcgrt, Brip1, Hacd1, Tmbim6, Plek, Gsto1, Clcc1, Tnfsf13, F9, Aox3, Hgd, Rrp15, Aopep, Srfbp1, St6galnac6, Galntl5, Smarcd2, Slc16a6,
Klhl22, Rabggta, Scaf11, Fam193a, Rhobtb1, Adipor1, Ccl3, Siah2, Pparg, Tprn, Sdad1, Yif1b, Trem1, Aebp1, Cops3, Ftl1, Clec4e, Acox3, Hsd17b2, Vav3, Acox2, Pcnp, Itgal, Cd1d2, Relch
